AP4S1 (Homo sapiens): relations recorded in MSigDB transcription factor motif sets

AP4S1 has its expression controlled by JUN; MEIS1; MYOD1; NKX2-1; PAX4; SP1; TCF3; TP53; YY1.